Organism: Dictyostelium discoideum
Source: Gene Ontology annotations
Aspect: biological process
Evidence codes: IBA biological aspect of ancestor

Genes annotated directly (3):
- cut5 (BRCT domain-containing protein): involved in, IBA
- DDB_G0269744 (hypothetical protein): involved in, IBA
- mre11 (3'-5' exonuclease): involved in, IBA

GO term: mitotic G2 DNA damage checkpoint signaling
A mitotic cell cycle checkpoint that detects and negatively regulates progression through the G2/M transition of the cell cycle in response to DNA damage.
Identifier: GO:0007095
Synonyms: G2/M transition DNA damage checkpoint; mitotic cell cycle G2/M transition DNA damage checkpoint; mitotic G2 DNA damage checkpoint; signal transduction involved in G2 DNA damage checkpoint; signal transduction involved in G2/M transition DNA damage checkpoint; signal transduction involved in mitotic G2 DNA damage checkpoint
Parent terms: is a mitotic DNA damage checkpoint signaling; is a mitotic G2/M transition checkpoint
